# potassium ion import across plasma membrane

Organism: Candida parapsilosis CDC317
Source: Gene Ontology annotations
Aspect: biological process
Evidence codes: IEA electronic annotation

The directed movement of potassium ions from outside of a cell, across the plasma membrane and into the cytosol.

Genes annotated directly (1):
- TRK1 (Trk1p): acts upstream of or within, IEA

Identifier: GO:1990573
Parent terms: is a potassium ion transmembrane transport; is a inorganic cation import across plasma membrane
